Organism: Homo sapiens
Source: ChEA3 tissue library, urinary
Content: genes co-expressed with the factor in samples of this tissue

Co-expressed genes (300):
SPINDOC, CBX2, NT5DC2, TCF3, TRIM28, SMARCD1, ZCCHC3, TIMELESS, HNRNPA0, PHF13, LLGL1, KHSRP, LMNB1, DNAAF5, CTB-50L17.10, EMILIN3, PPP2R5D, PTBP1, KIFC1, ILF3, DVL2, EHMT2, HNRNPL, SMARCB1, PELP1,
UNG, LMNB2, BAG6, MED24, EDC3, CHAF1A, FBL, KIF22, RBM15B, DCAF15, CDCA5, RCC2, STRN4, ANKRD13B, TUBB, NCAPD2, MEN1, PSMD3, RAVER1, H2AX, U2AF2, FGD1, DAXX, SETD1A, RBM10,
HNRNPUL1, CARM1, SNRNP200, SSRP1, MCM7, MAZ, FAM171A2, RAD54L, POLDIP3, PLK1, HIRA, USP22, UBE2O, SMPD4, TMEM201, ZMYM3, SAMD1, KIF7, SF3A1, MTA1, PRRC2A, CCDC97, ZNF48, RPA1, FANCG,
TMEFF1, GTSE1, SNRPA, TAF15, KIF2C, H1-10, NUP188, HNRNPD, CERS1, PBX2, ZC3H18, HMGB2, FSD1, RMI2, RCOR2, WDR5, TACC3, ERCC2, ELK1, AGBL5, UHRF1, PPP5C, MCM2, E2F1, DHX30,
FOXM1, BCL2L12, CHST10, KLHDC3, HMGN2, NUP62, UBQLN4, MCM3, GTF3C5, MPP2, ATXN7L3, REEP2, MKS1, MAML1, ZNF777, CPSF1, MYBL2, PRMT5, PRCC, ENTREP3, XRCC3, SH2D7, SPSB4, GEMIN4, POLD1,
PRPF19, CBX1, RBM14, SOX12, UBE2S, CIB2, CCAR2, SART1, ARHGAP39, SENP3, HROB, SMARCA4, MCM6, TROAP, NRM, WIZ, TUBB2B, BYSL, NCAPH, MLLT1, ORC1, CCHCR1, NELFB, CDC25C, TENM3,
RNF40, STIP1, IGF2BP1, HNRNPAB, JPH3, DNMT1, CHAMP1, SEPTIN3, ZNF74, INCENP, NOC2L, TIGD3, CAD, MARCKSL1, FBXL19, PSRC1, PRMT1, CENPV, SUPT16H, THOP1, HCFC1, ARHGAP19, RANBP3, APEX1, SAE1,
HTR6, SF3A2, CNOT3, MDC1, SRRT, KHDRBS1, PKN3, TUBG1, WBP11, KDM1A, CDK5R1, CHERP, NASP, FZD9, ZNF768, DHX16, WASF1, EEF2, USP11, BUD13, AXIN1, ABCF1, LSM14B, CPSF7, BCORL1,
WNK2, RPS3, NONO, DOLPP1, LHX2, SKA3, CDT1, TAB1, RIMS4, CCNB2, LIG1, CDCA8, TELO2, EFNB3, SLAIN1, CSK, NACC1, MSH6, MEX3B, TAF5, XRCC1, MACROH2A2, TEDC2, CEP131, QSOX2,
APBA2, PIP5K1A, HIC2, KIF4A, NUSAP1, CNIH2, RTL6, ZNF689, ZNF282, ESPL1, FEN1, STOX1, TFDP1, ADD2, SGTA, USP39, ASB12, KDM2B, SF3A3, ZBTB9, NME4, LRRC47, BRD3, EIF4A3, GNL1,
ENTR1, TMEM74, EPOP, POMGNT2, HNRNPM, RNF220, HNRNPH3, DCLRE1B, ZNF212, CKAP5, TAF6, IRF2BP1, IP6K1, PRKCSH, GRK6, PDXP, BRSK1, CDC7, CENPO, CDC20, KIF20A, TP53, BRME1, PYGO2, DLX4,
SV2A, XRCC6, TCOF1, CNNM3, CDCA4, CTXN1, MEPCE, CASC3, AAAS, NAT10, BOD1, TCF19, ZWINT, EFNA2, SALL2, PRRT4, ILF2, RNASEH2A, GSK3A, MAPK7, MAD2L2, RP11-364B14.3, DHX33, CENPU, PRPF8

Transcription factor: ZBTB12 (zinc finger and BTB domain containing 12)
